exogenous lipid antigen binding
Rattus norvegicus, Gene Ontology annotations

Binding to an exogenous lipid antigen (examples include microbial lipids and glycolipids).

Identifier: GO:0030884
Parent terms: is a lipid antigen binding
Aspect: molecular function
Evidence codes: IBA biological aspect of ancestor; ISO sequence orthology

Genes annotated directly (1):
- Cd1d1 (CD1d1 molecule): enables, IBA; ISO
